Organism: Homo sapiens
Source: Harmonizome dataset GAD Gene-Disease Associations
Set type: disease
Association: gene-disease associations curated from genetic association studies
Measurement: genetic association by data aggregation from genome-wide association and other genetic association studies

Genes (19):
- GRID1 (glutamate ionotropic receptor delta type subunit 1)
- SMG6 (SMG6 nonsense mediated mRNA decay factor)
- CEP85L (centrosomal protein 85L)
- MEIS2 (Meis homeobox 2)
- WWOX (WW domain containing oxidoreductase)
- SRR (serine racemase)
- TSR1 (TSR1 ribosome maturation factor)
- SLC35F1 (solute carrier family 35 member F1)
- CEP120 (centrosomal protein 120)
- PALMD (palmdelphin)
- PLN (phospholamban)
- SLC25A46 (solute carrier family 25 member 46)
- HMGA2 (high mobility group AT-hook 2)
- CALM2 (calmodulin 2)
- PDE3A (phosphodiesterase 3A)
- LOXL1 (lysyl oxidase like 1)
- GOSR2 (golgi SNAP receptor complex member 2)
- NOVA1 (NOVA alternative splicing regulator 1)
- JPT2 (Jupiter microtubule associated homolog 2)

Gene set: cardiovascular diseases; ventricular dysfunction, left
disease cluster belonging to disease group cardiovascular (Genetic Association Database)
